Organism: Homo sapiens
Source: Harmonizome dataset Pathway Commons Protein-Protein Interactions
Set type: interacting protein
Association: protein-protein associations from low-throughput or high-throughput protein-protein interaction data
Measurement: association by data aggregation

Genes (687):
A1CF AARD ABL1 ACLY ADD1 ADD3 AIMP1 AIMP2 ALKBH2 ALKBH5 ALYREF ANXA2 API5 APLF APOBEC3C APP APTX ARHGEF2 ARID3A ARID3B ASCC3 ASF1A ASF1B ASPH ATAD3A
ATF2 ATIC ATP5F1C AUH AZU1 BANF1 BCLAF1 BMI1 BUD23 BUD31 BYSL C19orf53 C1QBP CALD1 CALR CAMK2G CAMSAP3 CAPRIN1 CAVIN1 CBX8 CCAR1 CCDC59 CCDC86 CCDC88C CDC42
CDC5L CDH1 CDK1 CDK2 CELF1 CELF2 CENPV CFAP410 CGGBP1 CHAMP1 CHCHD1 CHERP CHTF18 CIRBP CKAP4 CKAP5 CMAS CMSS1 CNBP COA5 COBLL1 COL17A1 COLGALT1 CPSF1 CPSF2
CPSF3 CPSF6 CPSF7 CPT1A CRCP CRK CRYBG1 CSDE1 CSNK2A1 CSNK2B CSTF1 CSTF2 CSTF3 CTCF CTNND1 CTSG CWF19L2 DAP3 DARS1 DAZAP1 DBR1 DDB1 DDB2 DDX1 DDX17
DDX18 DDX21 DDX23 DDX28 DDX3X DDX3Y DDX42 DDX5 DDX54 DDX55 DDX56 DDX6 DECR1 DECR2 DGKZ DHX15 DHX8 DHX9 DIMT1 DIS3 DIS3L2 DKC1 DNAJC9 DPY30 DR1
DRAP1 DRG1 DTYMK DUS3L EED EEF1E1 EFTUD2 EHHADH EIF2S1 EIF2S2 EIF2S3 EIF3A EIF3B EIF3C EIF3D EIF3E EIF3F EIF3G EIF3H EIF3I EIF3K EIF3L EIF3M EIF4B EIF4G1
EIF4H ELAVL1 ELF1 EMG1 EML4 ENO1 EP300 EPB41 EPB41L2 EPB41L5 EPRS1 ERH ERI1 ESCO2 EWSR1 EXOSC1 EXOSC10 EXOSC2 EXOSC4 EXOSC5 EXOSC6 EXOSC7 EXOSC8 EXOSC9 FAM120A
FARP1 FASTKD2 FBL FEN1 FGFBP1 FIP1L1 FMR1 FN1 FOXK1 FOXK2 FTSJ3 FUBP1 FUBP3 FUS FXR1 FYTTD1 G3BP1 G3BP2 GAPDH GAR1 GDF15 GEMIN5 GFAP GLUD1 GPATCH4
GTF2B GTF2E2 GTF2I GTPBP10 GTPBP4 GUF1 H1-0 H1-1 H1-10 H1-2 H1-3 H1-4 H1-5 H2AC4 H2BC1 H2BC3 H3-3A H4C6 HADHB HDLBP HEXIM1 HEXIM2 HKDC1 HLF HMGA1
HMGA2 HMGB1 HMGB2 HMGB3 HMGN5 HNF1A HNRNPA0 HNRNPA1 HNRNPA2B1 HNRNPA3 HNRNPAB HNRNPC HNRNPD HNRNPDL HNRNPF HNRNPH1 HNRNPH3 HNRNPK HNRNPL HNRNPLL HNRNPM HNRNPR HNRNPU HNRNPUL2 HP1BP3
HPSE HSD17B4 HSPA1B HSPA7 HSPA8 HSPA9 IARS1 IFI16 IGF2BP1 IGF2BP2 IGF2BP3 IK ILF2 ILF3 IMPDH2 INTS3 IQGAP1 JTB KARS1 KCNAB1 KCNAB2 KCTD12 KHDRBS1 KHSRP KIF20B
KIFC1 KLF16 KPNA2 KPNB1 KRI1 KRR1 LAD1 LAMA5 LARP1 LARP4 LARS1 LDHA LDHB LIN28B LLGL2 LRPPRC LRRC59 LSM1 LSM14A LSM14B LSM2 LSM3 LSM6 LSM7 LTV1
LUC7L LUC7L2 LYZ MACF1 MAP1S MAP4 MARCKS MARCKSL1 MARK2 MARS1 MATR3 MAZ MCM3 MCM4 MCM5 MED1 METTL17 MGME1 MGMT MICU1 MNDA MOGS MORF4L2 MOV10 MPG
MPHOSPH10 MPO MRPL11 MRPL16 MRPS14 MRPS18B MRPS18C MRPS2 MRPS23 MRPS27 MRPS28 MRPS31 MRPS34 MRPS35 MRPS7 MRPS9 MSH2 MSH3 MSH6 MSI2 MTDH MTHFD1 MTHFD1L MTREX NAA38
NAT10 NBN NCAPG NEIL1 NELFB NELFE NFAT5 NFATC2IP NFIL3 NMT1 NOA1 NOB1 NOL7 NOLC1 NONO NOP2 NOP53 NOP9 NPLOC4 NPM1 NRF1 NSRP1 NSUN2 NUCLEOLIN NUDT16
NUDT21 NUSAP1 NXF1 OGA PABPC1 PABPC4 PABPN1 PARP1 PARP2 PATL1 PBXIP1 PCBP1 PCBP2 PCGF1 PCGF2 PCGF3 PCGF5 PCGF6 PDCD11 PDF PECR PEG10 PEG3 PES1 PHC2
PIK3R1 PKP3 PLCG1 PLEC PLK1 PLOD3 PNKP PNO1 PNPLA6 POLB POLD1 POLD2 POLD3 POLDIP3 POLG POLG2 POLR1A POLR1C POLR1D POLR1G POLR2A POLR2B POLR2C POLR2D POLR2E
POLR2H POLR3A POLR3B POLR3C POLR3D POLR3E POLR3F POLR3H POLRMT POP5 POU2F1 PPAN PPIG PPP1CA PPP1R10 PRKDC PRMT1 PRPF19 PRPF3 PRPF31 PRPF4 PRPF6 PRPF8 PRRC2A PRRC2C
PSIP1 PSPC1 PTBP1 PTBP3 PTCD3 PTRH1 PUF60 PUM3 PUS7 PUS7L QARS RACK1 RALY RAMAC RARS1 RARS2 RASAL3 RBM10 RBM12 RBM14 RBM15 RBM19 RBM22 RBM26 RBM27
RBM28 RBM3 RBM39 RBM4 RBM42 RBMS1 RBMX RECQL REPIN1 RFC1 RFC2 RFC3 RFC4 RFC5 RING1 RNASE3 RNASEH1 RNF2 RNMT RPA1 RPA2 RPA3 RPL17 RPL18 RPL19
RPL21 RPL22 RPL23 RPL23A RPL24 RPL26 RPL26L1 RPL27A RPL3 RPL31 RPL32 RPL35 RPL36A RPL37 RPL38 RPL4 RPL5 RPL6 RPL8 RPP30 RPS10 RPS11 RPS12 RPS13 RPS14
RPS15A RPS17 RPS18 RPS2 RPS23 RPS24 RPS25 RPS26 RPS27 RPS28 RPS29 RPS3 RPS3A RPS4X RPS4Y1 RPS4Y2 RPS6 RPS7 RPS8 RPS9 RPUSD3 RRP12 RSL1D1 RTCB RTRAF
S100A10 SART1 SATB1 SCAF11 SDAD1 SEPTIN7 SEPTIN9 SERBP1 SET SETD2 SF3A1 SF3A3 SF3B1 SF3B2 SF3B3 SF3B4 SFPQ SGPL1 SHMT2 SLC1A3 SLIRP SMARCA5 SMARCAL1 SMARCC1 SMU1
SND1 SNRNP200 SNRNP70 SNRPA1 SNRPB2 SNRPD1 SNRPD2 SNRPD3 SOX15 SOX9 SPAG9 SPATS2L SPI1 SRC SREK1 SRP14 SRP9 SRPRB SRRT SRSF1 SRSF11 SRSF2 SRSF3 SRSF4 SRSF5
SRSF6 SRSF7 SSB SSBP1 SSRP1 STAU1 STRAP SUB1 SUMO2 SUPT4H1 SUPT5H SYCP2 SYNCRIP SYNE1 TAF1 TAF15 TARDBP TBL2 TCEANC2 TDP1 TDRD5 TFAM TFPI THAP11 THRA
THRAP3 THRB THYN1 TIA1 TIAL1 TIMM13 TMEM109 TMEM214 TMPO TOP1 TOP3A TOX4 TP53 TRA2B TRIM25 TRIM28 TRIM29 TRMT112 TRMT2A TRMT6 TRMT61A TSLIG2 TSLIG3A TSLIG3B TSN
TSR1 TTN TUBB TXN U2AF1 U2AF2 U2SURP UBA52 UBAP2L UBC UBR1 UHRF1 USP10 USP39 USP7 XPA XRCC1 XRCC5 XRCC6 XRN2 YBX1 YBX3 YTHDC2 YTHDF1 YTHDF2
YTHDF3 ZC2HC1A ZC3H15 ZC3H4 ZC3HAV1 ZCCHC3 ZCCHC8 ZFP91 ZFR ZNF717 ZNF787 ZRANB2

Gene set: LIG3
ligase III, DNA, ATP-dependent. This gene is a member of the DNA ligase family. Each member of this family encodes a protein that catalyzes the joining of DNA ends but they each have a distinct role in DNA metabolism. The protein encoded by this gene is involved in excision repair and is located in both the mitochondria and nucleus, with translation initiation from the upstream start codon allowing for transport to the mitochondria and translation initiation from a downstream start codon allowing for transport to the nucleus. Additionally, alternate transcriptional splice variants, encoding different isoforms, have been characterized. [provided by RefSeq, Jul 2008] (NCBI Entrez Gene Database, 3980)
Link: http://www.ncbi.nlm.nih.gov/gene/3980
